microRNA set: GGGUUUA
Species: Homo sapiens
Database: miEAA, miRBase Seed family mature

microRNAs (1):
hsa-miR-629-5p
